# myricetin

Organism: Homo sapiens
Source: DSigDB
Evidence: ChEMBL activity

Targets (29):
- APEX1 (apurinic/apyrimidinic endodeoxyribonuclease 1): Potency 7079.5 nM; Potency 354.8 nM
- CBX1 (chromobox 1): Potency 14125.4 nM
- ALDH1A1 (aldehyde dehydrogenase 1 family member A1): Potency 8912.5 nM; Potency 3548.1 nM; Potency 12589.3 nM
- BAZ2B (bromodomain adjacent to zinc finger domain 2B): Potency 22387.2 nM
- ALPG (alkaline phosphatase, germ cell): EC50 32300.0 nM
- HPGD (15-hydroxyprostaglandin dehydrogenase): Potency 10000.0 nM; Potency 7943.3 nM; Potency 12589.3 nM
- APOBEC3A (apolipoprotein B mRNA editing enzyme catalytic subunit 3A): IC50 17500.0 nM
- PIK3CA (phosphatidylinositol-4,5-bisphosphate 3-kinase catalytic subunit alpha)
- KDM4E (lysine demethylase 4E): Potency 2511.9 nM; Potency 7079.5 nM; Potency 4466.8 nM
- RECQL (RecQ like helicase): Potency 891.3 nM; Potency 1412.5 nM; Potency 4466.8 nM; Potency 3162.3 nM
- BLM (BLM RecQ like helicase): Potency 14125.4 nM
- FEN1 (flap structure-specific endonuclease 1): Potency 1500.3 nM
- ALPL (alkaline phosphatase, biomineralization associated): IC50 33200.0 nM
- MPHOSPH8 (M-phase phosphoprotein 8): Potency 6309.6 nM; Potency 8436.8 nM
- CYP2C19 (cytochrome P450 family 2 subfamily C member 19): Potency 10000.0 nM
- HSD17B10 (hydroxysteroid 17-beta dehydrogenase 10): Potency 7943.3 nM; Potency 199.5 nM; Potency 158.5 nM; Potency 125.9 nM
- TOP1 (DNA topoisomerase I)
- POLB (DNA polymerase beta): Potency 199.5 nM
- CYP2C9 (cytochrome P450 family 2 subfamily C member 9): AC50 10000.0 nM; AC50 12589.2 nM; Potency 10000.0 nM; Potency 12589.3 nM
- L3MBTL1 (L3MBTL histone methyl-lysine binding protein 1): Potency 446.7 nM
- THPO (thrombopoietin): Potency 10000.0 nM
- KDM4A (lysine demethylase 4A): Potency 3548.1 nM
- APOBEC3G (apolipoprotein B mRNA editing enzyme catalytic subunit 3G): IC50 2390.0 nM
- CYP1A2 (cytochrome P450 family 1 subfamily A member 2): AC50 5011.87 nM; AC50 1995.26 nM
- GPR35 (G protein-coupled receptor 35)
- MAPT (microtubule associated protein tau): Potency 7079.5 nM; Potency 10000.0 nM
- TOP2A (DNA topoisomerase II alpha)
- EHMT2 (euchromatic histone lysine methyltransferase 2): Potency 1683.4 nM; Potency 562.3 nM; Potency 1995.3 nM; Potency 2818.4 nM
- ALOX15 (arachidonate 15-lipoxygenase): Potency 1584.9 nM; Potency 2511.9 nM
